Organism: Homo sapiens
Source: miEAA, NPInter mature

microRNAs (95):
hsa-miR-1-3p, hsa-miR-1178-3p, hsa-miR-127-3p, hsa-miR-130a-3p, hsa-miR-1324, hsa-miR-138-2-3p, hsa-miR-141-3p, hsa-miR-154-3p, hsa-miR-155-3p, hsa-miR-181a-3p, hsa-miR-181b-3p, hsa-miR-181b-5p, hsa-miR-181c-3p, hsa-miR-181d-5p, hsa-miR-182-3p, hsa-miR-186-3p, hsa-miR-18a-3p, hsa-miR-1972, hsa-miR-200a-5p, hsa-miR-2052, hsa-miR-206, hsa-miR-217-5p, hsa-miR-221-3p, hsa-miR-222-3p, hsa-miR-23a-3p,
hsa-miR-23b-3p, hsa-miR-23c, hsa-miR-24-2-5p, hsa-miR-25-3p, hsa-miR-298, hsa-miR-29a-3p, hsa-miR-3064-3p, hsa-miR-3065-3p, hsa-miR-30a-3p, hsa-miR-30b-3p, hsa-miR-30c-1-3p, hsa-miR-30d-3p, hsa-miR-30e-3p, hsa-miR-31-3p, hsa-miR-3133, hsa-miR-3157-5p, hsa-miR-3166, hsa-miR-3167, hsa-miR-3168, hsa-miR-323a-3p, hsa-miR-329-3p, hsa-miR-33a-3p, hsa-miR-33b-3p, hsa-miR-34b-3p, hsa-miR-34c-3p,
hsa-miR-362-3p, hsa-miR-363-5p, hsa-miR-367-3p, hsa-miR-374a-3p, hsa-miR-374b-3p, hsa-miR-376c-3p, hsa-miR-4262, hsa-miR-4267, hsa-miR-4293, hsa-miR-466, hsa-miR-485-3p, hsa-miR-487a-3p, hsa-miR-488-3p, hsa-miR-491-3p, hsa-miR-494-3p, hsa-miR-495-3p, hsa-miR-499a-3p, hsa-miR-512-3p, hsa-miR-520d-3p, hsa-miR-524-3p, hsa-miR-548l, hsa-miR-548n, hsa-miR-548p, hsa-miR-548t-5p, hsa-miR-549a-3p,
hsa-miR-5688, hsa-miR-570-3p, hsa-miR-576-3p, hsa-miR-590-3p, hsa-miR-596, hsa-miR-600, hsa-miR-603, hsa-miR-613, hsa-miR-618, hsa-miR-628-3p, hsa-miR-6504-3p, hsa-miR-664a-3p, hsa-miR-7-1-3p, hsa-miR-7-2-3p, hsa-miR-770-5p, hsa-miR-876-5p, hsa-miR-92a-1-5p, hsa-miR-92b-3p, hsa-miR-93-3p, hsa-miR-938

microRNA set: EED
